Organism: Mus musculus (genes given as human orthologs)
Source: Harmonizome
observed phenotypes of transgenic mice collected from mouse phenotyping studies

abnormal cd8-positive, gamma-delta intraepithelial t cell morphology: CCR9, IL15, IL15RA
  any structural anomaly of a CD8-positive, gamma-delta T cell of the columnar epithelia such as in the gastrointestinal tract; intraepithelial T cells often have distinct developmental pathways and activation requirements (Mammalian Phenotype Ontology, MP_0008361)
absent thyroid follicular cells: PAX8
  absence of the thyroxine-producing follicular cells derived from the thyroid diverticulum which evaginates from the endodermal epithelium of the embryonic pharyngeal floor (Mammalian Phenotype Ontology, MP_0004660)
abnormal gustatory papillae taste bud morphology: BDNF, ENTPD2, NGFR, POU2F3
  any structural anomaly of the taste buds located on the gustatory papillae, which includes the fungiform, foliate, and circumvallate papillae (Mammalian Phenotype Ontology, MP_0006260)
decreased single cell response threshold: KCNH3
  reduction in the value at which a stimulus first elicits a recordable response recorded in a single cell (Mammalian Phenotype Ontology, MP_0003466)
increased wet-to-dry lung weight ratio: ABCA3, NFIB, SCNN1G
  an increase in the ratio of wet lung weight (measured immediately after lung excision) to oven-dried lung weight relative to control samples; may reflect an inability to expel remaining amniotic fluid out of the lungs during or shortly after birth, or increased fluid accumulation (pulmonary edema) and/or tissue damage after lung injury (Mammalian Phenotype Ontology, MP_0011163)
abnormal renal water reabsorbtion: ADCY6, AKR1B1, CLDN2, NOS1, SLC12A1, SLC9A3
  any anomaly in the process by which water is passively transported out of the renal tubules back into the bloodstream (Mammalian Phenotype Ontology, MP_0010108)
abnormal left posterior bundle morphology: FGFR2, TBX5
  any structural anomaly of the left branch of the atrioventricular bundle that separates at the bundle of His, descends the septal wall of the left ventricle and connects to the terminal Purkinje fiber (Mammalian Phenotype Ontology, MP_0010566)
absent inner hair cell stereocilia: POU4F3
  complete absence of the nonmotile, actin-filled specialized microvilli (stereocilia) which are normally arrayed on cochlear inner hair cells (Mammalian Phenotype Ontology, MP_0004535)
decreased keratohyalin granule number: CYP26B1, FLG, PPARA
  reduced number of the irregularly shaped basophilic granules in the cells of the stratum granulosum of the epidermis that may play a role in keratinization and barrier function (Mammalian Phenotype Ontology, MP_0009605)
adrenergic chromaffin cell hyperplasia: RET
  an increase in the number of the cells of the medulla of the adrenal gland that are innervated by the splanchnic nerve and that are responsible for epinephrine secretion (Mammalian Phenotype Ontology, MP_0008298)
abnormal pp cell differentiation: TLE3
  atypical production of or inability to produce the polygonal pancreatic polypeptide producing cells in the islets of Langerhans in the pancreas, and/or accumulation of PP cell precursors (Mammalian Phenotype Ontology, MP_0009188)
abnormal coronary vein morphology: GJA1
  any structural anomaly of any of the veins that return blood from the heart muscles to the right atrium through the coronary sinus (Mammalian Phenotype Ontology, MP_0010453)
abnormal haptoglobin level: HPX
  anomaly in the amount of any of haptoglobin, a protein that binds free hemoglobin (Hb) released from erythrocytes with high affinity and thereby inhibits its oxidative activity (Mammalian Phenotype Ontology, MP_0013215)
increased triglyceride lipase activity: ANGPTL3, ANGPTL4
  greater ability to catalyze the reaction: triacylglycerol + H2O = diacylglycerol + a fatty acid anion (Mammalian Phenotype Ontology, MP_0011581)
absent cochlear hair bundle ankle links: ADGRV1, MYO7A
  absence of the long, single-stranded filaments that form a dense web or mesh around the base of cochlear hair bundles just above the region in which the stereocilia begin to taper down (Mammalian Phenotype Ontology, MP_0004582)
meibomian gland hypertrophy: FIGN
  increase in the bulk size of the meibum-secreting modified lobulated sebaceous glands located at the rim of the eyelids inside the tarsal plate due to cell enlargement (Mammalian Phenotype Ontology, MP_0013387)
bicuspid aortic valve: GATA5, HOXA1, KLF3, NKX2-5, NOS3, PLCE1
  The presence of an aortic valve with two instead of the normal three cusps (flaps). (Human Phenotype Ontology, HP_0001647)
abnormal abdominal aorta morphology: KLF15, TIMP3
  any structural anomaly of the part of the descending aorta that begins at the diaphragm and continues to the point of the common iliac arteries, and supplies oxygenated blood to all of the abdominal and pelvic organs and the legs (Mammalian Phenotype Ontology, MP_0009870)
decreased tubuloglomerular feedback response: KCNJ1, SLC12A1
  attenuation of the blood flow control mechanism that is operated in the juxtaglomerular apparatus of the kidney and involved in renal autoregulation by limiting changes in the glomerular filtration rate. TGF responds to changes in the concentration of NaCl in the tubular fluid at the level of the macula densa (Mammalian Phenotype Ontology, MP_0011296)
heart vascular congestion: EPAS1, LDB3, SHC1, TH
  obstruction of the normal flux of blood within the blood vessel network of the heart (Mammalian Phenotype Ontology, MP_0010021)
hyperekplexia: ESRRG, GLRA1, GLRB, NDUFS4, SLC6A5
increased corneal stroma thickness: PEX3, PXDN, SLC4A11, TGFA
  increased width of the lamellated connective tissue layer of the cornea (Mammalian Phenotype Ontology, MP_0009742)
increased mature gamma-delta t cell number: B2M, ITK, LAT, SIT1
  increased number of a mature T cell expressing an gamma-delta T cell receptor complex (Mammalian Phenotype Ontology, MP_0008353)
abnormal mast cell differentiation: GAB2, IL3, PLA2G3, PLA2G4A, STAT5A
  atypical production of or inability to produce a cell that is found in almost all tissues, containing numerous basophilic granules and capable of releasing large amounts of histamine and heparin upon activation (Mammalian Phenotype Ontology, MP_0005462)
absent vertebral arch: BMPER, GRHL3, NOG
  loss of the dorsal part of a vertebra, consisting of a pair of pedicles, a pair of laminae, and seven processes (four articular processes, two transverse processes, and one spinous process) (Mammalian Phenotype Ontology, MP_0004603)
small intestinal prolapse: SLC12A2
absent horizontal cells: FOXN4, PROX1, PTF1A, RORB
  absence of the laterally interconnecting neurons in the outer plexiform layer of the retina that connect rods of one part of the retina with cones in another part of the retina (Mammalian Phenotype Ontology, MP_0008107)
absent superior olivary complex: HOXA1
  missing nucleus of neurons on the dorsal part of the lateral surface of the pons; it normally receives projection fibers from the cochlear nuclei and is prominently involved in spatial localization of sound (Mammalian Phenotype Ontology, MP_0000842)
abnormal cardiac jelly morphology: CERT1, FN1, HAS2
  any structural anomaly of the gelatinous noncellular material between the endothelial lining and the myocardial layer of the developing heart (Mammalian Phenotype Ontology, MP_0009382)
small temporal bone: ALX1, CHRD, MN1, TCOF1, TGFB2
  reduced size of the large, irregular bone located at the base and side of the skull (Mammalian Phenotype Ontology, MP_0004422)

Collection: MPO Gene-Phenotype Associations
